syndromic X-linked intellectual disability 94
Drosophila melanogaster, Alliance of Genome Resources disease annotations

A syndromic X-linked intellectual disability characterized by moderate intellectual disability with variable occurrence of asthenic body habitus, dysmorphic features, autistic features, macrocephaly, seizures, myoclonic jerks, and hyporeflexia that has material basis in mutation in the GRIA3 gene on chromosome Xq25.

Identifier: DOID:0060823
Synonyms: disrupted sleep-wake cycle with developmental delay and learning difficulty; GRIA3-RELATED CONDITION; MENTAL RETARDATION, X-LINKED, SYNDROMIC 29; mental retardation, X-linked, syndromic, Wu type; MRX94; MRXS29
Parent terms: is a syndromic X-linked intellectual disability
Evidence codes: IEA electronic annotation

Associated genes (2):
- GluRIB (Glutamate receptor IB): implicated via orthology, IEA based on GRIA3 (Hsa)
- GluRIA (Glutamate receptor IA): implicated via orthology, IEA based on GRIA3 (Hsa)
